melorheostosis
Saccharomyces cerevisiae S288C, Alliance of Genome Resources disease annotations

An osteosclerosis that has material basis in a mutation of the LEMD3 gene which results in a hyperdense bony cortex.

Identifier: DOID:4253
Synonyms: MEL; Melorheostoses; MELORHEOSTOSIS, ISOLATED; MELORHEOSTOSIS, ISOLATED, SOMATIC MOSAIC; Melorheostosis of Leri
Parent terms: is a osteosclerosis
Evidence codes: IEA electronic annotation

Associated genes (2):
- STE7 (mitogen-activated protein kinase kinase STE7): implicated via orthology, IEA based on MAP2K1 (Hsa)
- PBS2 (mitogen-activated protein kinase kinase PBS2): implicated via orthology, IEA based on MAP2K1 (Hsa)
